# C/EBP complex

Organism: Bos taurus
Source: Gene Ontology annotations
Aspect: cellular component
Evidence codes: IEA electronic annotation

A dimeric, sequence specific DNA-binding transcription factor complex regulating the expression of genes involved in immune and inflammatory responses. Exists at least as alpha and beta homodimeric forms. Binds to regulatory regions of several acute-phase and cytokines genes and probably plays a role in the regulation of acute-phase reaction, inflammation and hemopoiesis. The consensus recognition site is 5'-T[TG]NNGNAA[TG]-3'. Transcription factor activity is inhibited by binding of CHOP forming heterodimers with alternative transcription factor activities.

Genes annotated directly (2):
- CEBPA (CCAAT enhancer binding protein alpha): part of, IEA
- CEBPB (CCAAT enhancer binding protein beta): part of, IEA

Identifier: GO:1990647
Synonyms: C/EBP homodimer complex; C/EBP transcription factor complex
Parent terms: is a RNA polymerase II transcription regulator complex
